decreased histone H3-K9 methylation at subtelomeric heterochromatin during vegetative growth
Schizosaccharomyces pombe, PomBase single-locus phenotype annotations

A cellular process phenotype observed in the vegetative growth phase of the life cycle in which methylation of lysine at position 9 of histone H3 in heterochromatin at subtelomeric regions occurs to a lower extent than normal.

Identifier: FYPO:0003572
Synonyms: decreased histone H3 K9 methylation at subtelomeric heterochromatin during vegetative growth; decreased histone H3-K9 methylation at subtelomeres during vegetative growth; decreased histone H3K9me at subtelomeric heterochromatin during vegetative growth; decreased histone lysine H3 K9 methylation at subtelomeric heterochromatin during vegetative growth; reduced histone H3-K9 methylation at subtelomeric heterochromatin during vegetative growth
Parent terms: is a decreased histone H3-K9 methylation during vegetative growth

Genes whose perturbation gives this phenotype (5):
- ccr4 (CCR4-Not complex subunit Ccr4): ccr4delta (deletion, Chromatin immunoprecipitation experiment) PMID:26942678
- clr4 (histone lysine H3-K9 methyltransferase (Suv39) Clr4): clr4delta (deletion, Chromatin immunoprecipitation experiment) PMID:18761674; clr4delta (deletion, Chromatin immunoprecipitation experiment) PMID:15372076
- rbm10 (RNA-binding protein): rbm10delta (deletion, Chromatin immunoprecipitation experiment) PMID:33468217
- rhp6 (ubiquitin-conjugating enzyme E2 2): rhp6+ (wild_type, Overexpression, Co-immunoprecipitation experiment) PMID:12417737
- rik1 (CLRC ubiquitin ligase complex WD repeat protein Rik1): rik1delta (deletion, Chromatin immunoprecipitation experiment) PMID:15372076
